amphid neuron
Pristionchus pacificus, WormBase anatomy annotations

neuron of the amphid sensillum

Identifier: WBbt:0005394
Parent terms: is a ciliated neuron; part of amphid sensillum
Child terms with annotated genes: ADF (1)

Genes expressed here (1):
- Ppa-nas-6: WBPaper00066305

Further genes annotated to more specific terms (1):
- Ppa-tph-1
